Organism: Danio rerio
Source: Gene Ontology annotations
Aspect: biological process
Evidence codes: IMP mutant phenotype

Genes annotated directly (2):
- apc (APC regulator of WNT signaling pathway): acts upstream of or within, IMP PMID:14534590
- npas4l (neuronal PAS domain protein 4 like): acts upstream of or within, IMP PMID:7588049

Further genes annotated to more specific terms (11):
fbn3, fn1a, hapln1a, itga4, krit1, prss23, shha, shhb, smarce1, smo, tal1

GO term: endocardium development
The process whose specific outcome is the progression of the endocardium over time, from its formation to the mature structure. The endocardium is an anatomical structure comprised of an endothelium and an extracellular matrix that forms the innermost layer of tissue of the heart, and lines the heart chambers.
Identifier: GO:0003157
Parent terms: is a animal gross anatomical part developmental process; part of heart development
Child terms with annotated genes: endocardium morphogenesis (4); endocardial cell differentiation (7); extracellular matrix organization involved in endocardium development (1)
